dendritic cell chemotaxis (GO:0002407)
Mus musculus, miEAA, GO Annotations indirect mature

microRNAs (5):
mmu-miR-1192 mmu-miR-190a-5p mmu-miR-425-5p mmu-miR-495-3p mmu-miR-541-5p
